# ribosome binding

Organism: Homo sapiens
Source: Gene Ontology annotations
Aspect: molecular function
Evidence codes: IBA biological aspect of ancestor; IDA direct assay; IEA electronic annotation; IMP mutant phenotype; IPI physical interaction; ISS sequence or structural similarity; TAS traceable author statement

Binding to a ribosome.

Genes annotated directly (54):
- NAA16 (N-alpha-acetyltransferase 16, NatA auxiliary subunit): contributes to, ISS | enables, IDA PMID:19480662; IEA
- YTHDF1 (YTH N6-methyladenosine RNA binding protein F1): enables, IDA PMID:26046440
- MAP3K20 (mitogen-activated protein kinase kinase kinase 20): enables, IDA PMID:32289254; IDA PMID:32610081
- RPSA (ribosomal protein SA): enables, IPI with RPS21 PMID:10079194
- NAA10 (N-alpha-acetyltransferase 10, NatA catalytic subunit): contributes to, IDA PMID:15496142; IDA PMID:19480662
- SRP72 (signal recognition particle 72): contributes to, IMP PMID:27899666; IBA
- IFRD2 (interferon related developmental regulator 2): enables, IDA PMID:30355441; IEA
- DHX9 (DExH-box helicase 9): enables, IDA PMID:16680162; IDA PMID:21247876
- ZC3H12A (zinc finger CCCH-type containing 12A): enables, ISS; IEA
- EIF6 (eukaryotic translation initiation factor 6): enables, IDA PMID:21536732; IEA
- PYM1 (PYM1 exon junction complex associated factor): enables, IDA PMID:18026120; IDA PMID:19410547
- IGHMBP2 (immunoglobulin mu DNA binding protein 2): enables, IDA PMID:19158098
- TMCO1 (transmembrane and coiled-coil domains 1): enables, IDA PMID:32820719
- SHFL (shiftless antiviral inhibitor of ribosomal frameshifting): enables, IDA PMID:30682371; IBA
- EIF3C (eukaryotic translation initiation factor 3 subunit C): enables, IDA PMID:8995409
- SEC61A2 (SEC61 translocon subunit alpha 2): enables, IBA; IEA
- RACK1 (receptor for activated C kinase 1): enables, IDA PMID:28132843; IEA; IBA
- HABP4 (hyaluronan binding protein 4): enables, ISS
- NCLN (nicalin): enables, IDA PMID:32820719
- GEMIN5 (gem nuclear organelle associated protein 5): enables, IDA PMID:27507887
- SEC61G (SEC61 translocon subunit gamma): enables, IDA PMID:32820719
- SBDS (SBDS ribosome maturation factor): enables, IDA PMID:21536732
- EIF2A (eukaryotic translation initiation factor 2A): enables, IMP PMID:12133843
- DAPL1 (death associated protein like 1): enables, ISS; IBA
- SRP19 (signal recognition particle 19): contributes to, IDA PMID:27899666
- CPEB2 (cytoplasmic polyadenylation element binding protein 2): enables, ISS; IBA
- SLFN14 (schlafen family member 14): enables, IDA PMID:25996083; IBA; IEA
- EEF2 (eukaryotic translation elongation factor 2): enables, IDA PMID:23636399; IBA; IEA
- NOMO1 (NODAL modulator 1): enables, IDA PMID:32820719; IEA
- TMEM147 (transmembrane protein 147): enables, IDA PMID:32820719
- TTC5 (tetratricopeptide repeat domain 5): enables, IMP PMID:31727855
- EFL1 (elongation factor like GTPase 1): enables, IMP PMID:21536732; IBA
- PELO (pelota mRNA surveillance and ribosome rescue factor): enables, IDA PMID:27543824; IDA PMID:27863242
- SERBP1 (SERPINE1 mRNA binding protein 1): enables, IDA PMID:23636399; IDA PMID:36691768; IEA
- NOMO3 (NODAL modulator 3): enables, IDA PMID:32820719; IEA
- YTHDF3 (YTH N6-methyladenosine RNA binding protein F3): enables, IDA PMID:28106076
- ANG (angiogenin): enables, IDA PMID:38718836
- NAA15 (N-alpha-acetyltransferase 15, NatA auxiliary subunit): contributes to, IDA PMID:15496142 | enables, IDA PMID:19480662; IEA
- ERI1 (exoribonuclease 1): enables, ISS
- NOMO2 (NODAL modulator 2): enables, IDA PMID:32820719; IEA
- SEC61A1 (SEC61 translocon subunit alpha 1): enables, IDA PMID:32820719; ISS; IBA; IEA
- DNAJC2 (DnaJ heat shock protein family (Hsp40) member C2): enables, IEA; IBA
- SLFN12 (schlafen family member 12): enables, IDA PMID:31420216; IEA
- FMR1 (fragile X messenger ribonucleoprotein 1): enables, IPI with RPLP0 PMID:24658146
- ZNF598 (zinc finger protein 598, E3 ubiquitin ligase): enables, IDA PMID:28065601; IDA PMID:28132843; IBA
- CCDC47 (coiled-coil domain containing 47): enables, IDA PMID:32820719
- SEC61B (SEC61 translocon subunit beta): enables, IDA PMID:32820719; IEA
- ETF1 (eukaryotic translation termination factor 1): enables, TAS PMID:12867083
- EIF2S1 (eukaryotic translation initiation factor 2 subunit alpha): enables, IDA PMID:17894550; IBA
- MTOR (mechanistic target of rapamycin kinase): enables, IDA PMID:21376236; IEA
- ABCF1 (ATP binding cassette subfamily F member 1): enables, IDA PMID:17894550; IDA PMID:19570978
- RICTOR (RPTOR independent companion of MTOR complex 2): enables, IDA PMID:21376236; IEA
- BAG6 (BAG cochaperone 6): enables, IDA PMID:20676083
- SRP68 (signal recognition particle 68): contributes to, IMP PMID:27899666

Genes annotated directly: enables, IBA (5):
- CPEB1 (cytoplasmic polyadenylation element binding protein 1)
- CPEB3 (cytoplasmic polyadenylation element binding protein 3)
- CPEB4 (cytoplasmic polyadenylation element binding protein 4)
- DAP (death associated protein)
- GTPBP6 (GTP binding protein 6)

Genes annotated directly: enables, IEA (15):
- EIF3K (eukaryotic translation initiation factor 3 subunit K)
- LETMD1 (LETM1 domain containing 1)
- EIF5AL1 (eukaryotic translation initiation factor 5A like 1)
- EIF5A2 (eukaryotic translation initiation factor 5A2)
- LETM1 (leucine zipper and EF-hand containing transmembrane protein 1)
- UNK (unk zinc finger)
- SLFN12L (schlafen family member 12 like)
- SLFN5 (schlafen family member 5)
- STAU2 (staufen double-stranded RNA binding protein 2)
- HSPA5 (heat shock protein family A (Hsp70) member 5)
- LETM2 (leucine zipper and EF-hand containing transmembrane protein 2)
- EIF5A (eukaryotic translation initiation factor 5A)
- IMPACT (impact RWD domain protein)
- OLA1 (Obg like ATPase 1)
- GUF1 (GTP binding elongation factor GUF1)

Complexes and other annotated entities (10):
- HSALNT0307477: enables, IEA
- ATOH7 (atonal bHLH transcription factor 7): enables, IEA
- BAT3 complex: enables, IDA PMID:20676083
- HSALNT0043773: enables, IEA
- HIF1A antisense RNA 3: enables, IEA
- Ribosome-associated complex: enables, IDA PMID:16002468
- non-protein coding lnc-NOL10-3:1: enables, IEA
- HSALNT0307478: enables, IEA
- novel transcript: enables, IEA
- HSALNT0027288: enables, IEA

Further genes annotated to more specific terms (44):
ABCE1, C1QBP, CPSF6, DDX3X, DENR, DHX29, DHX33, EIF1, EIF1B, ERAL1, G3BP1, GTPBP10, LARP1, LTN1, MALSU1, MCTS1, METTL17, MIEF1, MPV17L2, MRM2, MRRF, MTERF4, MTG2, MTIF2, MTIF3,
MTRES1, MTRFR, NDUFAB1, NEMF, NMD3, NME1, NPM1, NSUN4, OXA1L, PTCD3, RBFA, RBM3, SMIM26, TACO1, TMEM223, UNG, UQCC5, USP16, ZNF574

Identifier: GO:0043022
Parent terms: is a ribonucleoprotein complex binding
Child terms with annotated genes: ribosomal large subunit binding (25); ribosomal small subunit binding (19); mitochondrial ribosome binding (18)
